Set: PMC3102637-1471-2105-12-99-S2.XLSX-11 Sigpathways In AA P 0 001-Unnamed 28 TEAD1
Species: Homo sapiens
Database: Enrichr library Rummagene transcription factors
Study: PMC3102637
Set type: gene sets mined from supplementary tables of open-access papers
Resource: https://rummagene.com/

Genes (11):
- CHRNE (cholinergic receptor nicotinic epsilon subunit)
- CRK (CRK proto-oncogene, adaptor protein)
- DRD1 (dopamine receptor D1)
- EFNB2 (ephrin B2)
- GALNT14 (polypeptide N-acetylgalactosaminyltransferase 14)
- GUCY1A1 (guanylate cyclase 1 soluble subunit alpha 1)
- ITGA4 (integrin subunit alpha 4)
- ITPR2 (inositol 1,4,5-trisphosphate receptor type 2)
- ITPR3 (inositol 1,4,5-trisphosphate receptor type 3)
- KCNU1 (potassium calcium-activated channel subfamily U member 1)
- PLCB1 (phospholipase C beta 1)
